Dusp7
Mus musculus, miEAA, NPInter mature

microRNAs (11):
- mmu-miR-744-3p
- mmu-miR-153-3p
- mmu-miR-743b-3p
- mmu-miR-141-3p
- mmu-miR-875-3p
- mmu-miR-539-3p
- mmu-miR-3470a
- mmu-miR-200a-3p
- mmu-miR-706
- mmu-miR-743a-3p
- mmu-miR-299a-3p
